GO term: positive regulation of immune response
Species: Canis lupus familiaris
Database: Gene Ontology annotations
Description: Any process that activates or increases the frequency, rate or extent of the immune response, the immunological reaction of an organism to an immunogenic stimulus.
Identifier: GO:0050778
Synonyms: up regulation of immune response; up-regulation of immune response; upregulation of immune response
Parent terms: is a positive regulation of immune system process; is a positive regulation of response to stimulus; is a regulation of immune response
Regulates: positively regulates immune response
Child terms with annotated genes: activation of immune response (216); positive regulation of adaptive immune response (66); positive regulation of type 2 immune response (6); positive regulation of immune response to tumor cell (11); positive regulation of inflammatory response to antigenic stimulus (3); positive regulation of humoral immune response (10); positive regulation of mast cell activation involved in immune response (1); positive regulation of eosinophil degranulation (2); positive regulation of neutrophil degranulation (2); positive regulation of memory T cell differentiation (2); positive regulation of innate immune response (169); positive regulation of T-helper cell differentiation (9); positive regulation of antigen receptor-mediated signaling pathway (16); positive regulation of Fc receptor mediated stimulatory signaling pathway (2); positive regulation of plasma cell differentiation (2); positive regulation of T cell activation via T cell receptor contact with antigen bound to MHC molecule on antigen presenting cell (1)
Aspect: biological process
Further genes annotated only to more specific terms: 368
Evidence codes: IBA biological aspect of ancestor; IEA electronic annotation

Genes annotated directly (2):
- IL15 (interleukin 15): involved in, IBA; IEA
- RSAD2 (radical S-adenosyl methionine domain containing 2): involved in, IBA; IEA

Genes annotated directly: involved in, IEA (9):
A0A8I3MYC2, A0A8I3N9P3, CD86, FADD, IFNL1, IFNL3, IL29L, LGALS9, PTPRJ

Genes annotated directly: involved in, IBA (14):
- A0A8I3P4A1
- A0A8I3P6S7
- A0A8I3PB96
- A0A8I3PTF6
- A0A8I3Q620
- A0A8I3QCF9
- A0A8I3QZI7
- B2M (beta-2-microglobulin)
- DLA-DQA1 (major histocompatibility complex, class II, DQ alpha 1)
- DLA-DRB1 (MHC class II DLA DRB1 beta chain)
- HLA-DMA
- HLA-DMB
- HLA-DOA
- HLA-DQB2
